Organism: Canis lupus familiaris
Source: Gene Ontology annotations
Aspect: molecular function
Evidence codes: IEA electronic annotation

Genes annotated directly (1):
- PRDM2 (PR/SET domain 2): enables, IEA

GO term: histone H3K9 trimethyltransferase activity
Catalysis of the reaction: L-lysyl9-[histone H3] + 3 S-adenosyl-L-methionine = 3 H+ + N6,N6,N6-trimethyl-L-lysyl9-[histone H3] + 3 S-adenosyl-L-homocysteine. This reaction is the successive addition of three methyl groups to the unmethylated lysine residue at position 9 of histone H3, producing histone H3K9me3.
Identifier: GO:0140949
Synonyms: histone H3K9 mono/di/trimethylase activity; histone H3K9 trimethylase activity; histone lysine N-trimethyltransferase activity (H3-K9 specific)
Parent terms: is a histone H3K9 methyltransferase activity
